symbiont entry into host cell
Mus musculus, Gene Ontology annotations

The process by which a symbiont breaches the plasma membrane or cell envelope and enters the host cell. The process ends when the symbiont or its genome is released into the host cell.

Identifier: GO:0046718
Parent terms: is a symbiont entry into host; part of viral life cycle
Child terms with annotated genes: receptor-mediated endocytosis of virus by host cell (13); endocytosis involved in viral entry into host cell (16)
Aspect: biological process
Evidence codes: IDA direct assay; IEA electronic annotation; IMP mutant phenotype; ISO sequence orthology; ISS sequence or structural similarity

Genes annotated directly (20):
- Tmprss11e (transmembrane protease, serine 11e): acts upstream of or within, ISO PMID:29976755
- Hyal2 (hyaluronoglucosaminidase 2): involved in, ISS; ISO
- Vamp8 (vesicle-associated membrane protein 8): acts upstream of or within, ISO PMID:24550300
- Furin (furin, paired basic amino acid cleaving enzyme): acts upstream of or within, ISO
- Ace2 (angiotensin converting enzyme 2): acts upstream of positive effect, ISO | involved in, IEA; ISO
- Naip5 (NLR family, apoptosis inhibitory protein 5): acts upstream of or within, IDA (occurs in macrophage) PMID:12526741; IMP (occurs in macrophage) PMID:12526741
- Gbp5 (guanylate binding protein 5): acts upstream of or within, ISO
- Smpd1 (sphingomyelin phosphodiesterase 1, acid lysosomal): acts upstream of, ISO | acts upstream of positive effect, ISO | involved in, ISS; IEA; ISO
- Uvrag (UV radiation resistance associated gene): acts upstream of or within, IMP PMID:24550300
- Zfp639 (zinc finger protein 639): involved in, ISS; IEA; ISO
- Gas6 (growth arrest specific 6): involved in, ISS; IEA; ISO
- Spint1 (serine protease inhibitor, Kunitz type 1): acts upstream of or within, ISO PMID:29976755
- Vps18 (VPS18 CORVET/HOPS core subunit): acts upstream of or within, IMP PMID:24550300
- Vps16 (VSP16 CORVET/HOPS core subunit): acts upstream of or within, IMP PMID:24550300
- Phb1 (prohibitin 1): involved in, IDA PMID:29324904
- Tmprss11d (transmembrane protease, serine 11d): acts upstream of or within, ISO PMID:29976755
- Tmprss11a (transmembrane protease, serine 11a): acts upstream of or within, ISO PMID:29976755
- Npc1 (NPC intracellular cholesterol transporter 1): involved in, IMP PMID:21866101; IMP PMID:21866103; IEA; ISO
- Nectin1 (nectin cell adhesion molecule 1): involved in, ISO; IEA
- Ctsb (cathepsin B): involved in, IMP PMID:15831716

Genes annotated directly: involved in, IEA (34):
Bsg, Cd209b, Cd209d, Cd300ld, Cd300lf, Cd55, Cd55b, Cd81, Cldn1, Cldn6, Cldn9, Clec5a, Dag1, Dpp4, Havcr1, Ilf3, Lrp1, Lrp4, Nectin3, Nectin4, Plscr1, Plscr1l1, Plscr2, Pvr, Siva1,
Slamf1, Slc20a2, Slc7a1, Timd2, Timd5, Timd6, Tyro3, Vldlr, Xpr1

Genes annotated directly: involved in, IEA; ISO (15):
Avp, Avpr1b, Axl, Cd4, Clec4g, Eps15, Gpr15, Grk2, Insr, Itgav, Itgb3, Myh10, Myh9, Nrp1, Slc3a2

Genes annotated directly: involved in, ISO (11):
- Ctsm (cathepsin M)
- Agtr1b (angiotensin II receptor, type 1b)
- Cr2 (complement receptor 2)
- Agtr1a (angiotensin II receptor, type 1a)
- Cts8 (cathepsin 8)
- Cd209a (CD209a antigen)
- BC051665 (cDNA sequence BC051665)
- Cts3 (cathepsin 3)
- Cd209e (CD209e antigen)
- Cd209c (CD209c antigen)
- Ctsj (cathepsin J)

Further genes annotated to more specific terms (10):
AU040320 Cav1 Cav2 Ift80 Jpt2 Pikfyve Rnasek Siglec1 Tpcn1 Tpcn2
